Set: TCP1
Species: Homo sapiens
Database: Harmonizome dataset Hub Proteins Protein-Protein Interactions
Description: t-complex 1. The protein encoded by this gene is a molecular chaperone that is a member of the chaperonin containing TCP1 complex (CCT), also known as the TCP1 ring complex (TRiC). This complex consists of two identical stacked rings, each containing eight different proteins. Unfolded polypeptides enter the central cavity of the complex and are folded in an ATP-dependent manner. The complex folds various proteins, including actin and tubulin. Alternate transcriptional splice variants of this gene, encoding different isoforms, have been characterized. In addition, three pseudogenes that appear to be derived from this gene have been found. [provided by RefSeq, Jun 2010] (NCBI Entrez Gene Database, 6950)
Link: http://www.ncbi.nlm.nih.gov/gene/6950
Set type: hub protein
Association: protein-hub protein associations from aggregated protein-protein interaction data
Measurement: association by data aggregation

Genes (89):
ABCC8, ACSL5, AGO1, ANKLE1, CCT2, CCT3, CCT4, CCT5, CCT6A, CCT7, CCT8, CDC20, CDC73, COP1, CPA1, CTTNBP2, CYLD, DAD1, DPH7, EHD3, EIF3B, ENG, FANCA, FASN, GABARAP,
GABARAPL1, GABARAPL2, GINS2, GPN1, GPR65, HDAC3, HSP90AB1, HSPA8, IGBP1, INHCAP, INO80, IQGAP1, KIF5B, LSM6, MAP1LC3A, MAP1LC3B, MAP3K1, MAP3K3, METTL2B, MOB4, MYC, NCBP2, NDE1, PDCL, PDXDC1,
PHGDH, PKM, PPIP5K1, PPP2CA, PPP2CB, PPP2R2C, PPP4C, PRPF40A, PSMD11, PWP1, RAD17, RELA, RIOK2, RPAP2, RPH3AL, RPN1, RSL24D1, SLC2A4, SMAD3, SPSB1, STK24, STK25, STRN, STRN3, STRN4,
SUPT5H, TAF5, TBK1, TNFRSF1B, TPK1, TRAF3IP2, TRAF3IP3, TRIM21, TUBA4A, TUBA8, USP39, USP7, YWHAB, YWHAZ
